Organism: Homo sapiens
Source: ChEA3 tissue library, endocrine glands
Content: genes co-expressed with the factor in samples of this tissue

Co-expressed genes (300):
LRRC61, KIF13B, SYCP2L, RCAN1, KLF17P2, RAB15, IPMK, ARHGEF37, EPB41L3, BSPRY, DMRT2, ZBED10P, GCM2, TNFSF10, FBLN1, PTPN23, VMO1, SYK, CISD1, MCC, MORN5, RAPGEF5, GREM2, PLCB1, FILIP1L,
RP11-1223D19.5, NLRP5, FOXL2, KCNJ13, LOC102723475, PVALB, ATP1B1, AC006994.3, CXCL16, GAD1, MYO5A, STEAP3, ALDH3B2, SLC36A1, CASR, SIX1, RNF217, RAB19, KLHDC7B, MAP7, CD59, PTN, CLEC2L, PCDHAC2, CLIC6,
GATA3, PRLR, HSPB8, LYNX1, SYT12, SPTB, CADM4, TNFRSF18, PAX1, MAFB, YPEL2, RAB17, RAB11FIP5, CHGA, CGN, ZNF664, RP1-128M12.3, PDZD8, CRACD, TC2N, SLC4A2, TMEM61, GLTPD2, PACS1, FBXO2,
EFCAB14, PPM1H, VDR, TDRKH, ATP6AP2, EMX1, FAM107B, CHDH, KANSL1L, TM4SF5, RLN1, TNIP1, DSC2, COBL, SEPTIN5, HCG4P3, ADGRG2, GLS, LRP10, DSG2, SIGLEC5, PCDHAC1, HMGXB3, CAB39L, PLCL1,
STXBP5, RALB, MICOS10-NBL1, ANO6, DCTN1, KIAA1549L, LGI2, TBC1D1, DENND1C, ETS2, ESPN, ACTN4, DIRAS1, BX842568.1, NCKIPSD, SLC7A7, ITGAV, EEIG1, MYO6, SMKR1, MGAT4A, EHF, PRSS22, RNF225, POU2AF2,
EPOP, PRKCG, ARL6, RTN1, HSFX1, CFAP95, MSX2, AP000322.53, CH507-396I9.3, ROR1, KCNJ16, TINF2, ID2, ARF3, ERP29, PALLD, EPN3, S100A11, SOWAHB, RCBTB1, MBP, DHRS7, POU2F3, CD109, TTC22,
ADAM23, AHCYL1, MAGEB17, PTGES, GPR162, SREBF2, NDRG1, TMED10P2, ANKRD34B, OSGIN2, ATP1A1, OTUD1, TJP2, ATP7B, SERINC2, C10orf71, SLC7A8, SOCS2, EZR, AC079325.6, WWP1, RNF213, DOP1B, CD4, CHRNA4,
PTH, BP-2171C21.4, RPS15AP36, RAB6C, INPP1, NUCB1, FAM25C, SV2A, ARHGAP44, CTC-559E9.9, YPEL5, CDC50A, CTD-2547E10.3, RP11-696F10.1, DNAH11, PGM1, PIEZO1, EFNB3, EPHA1, SLC28A3, EPHA7, ACSL3, PLA2G3, SGK1, IL17RD,
ROR2, MICALL1, PGM5P4, BCL2L2, TPSP2, CH17-140K24.5, HOOK1, TSSK5P, SEL1L3, MAGEE1, LRRC10B, AC013461.1, PDGFB, ABCC4, GBP2, TEAD3, LYPD6B, WDTC1, PDE4A, CFB, FRMPD4, PARP1, CTD-2331H12.5, CCDC86, ISYNA1,
RP11-730A19.9, B4GALNT3, ATP2C1, PGCKA1, ZMYND15, EMILIN2, GCNT1, H1-0, WI2-1896O14.1, SELENOI, KIF5B, ITGB6, DMRT3, RIMS3, PALM3, IL4R, MACIR, DCAF12L2, PCDHGB1, CTPS1, RAB3GAP1, BUD13P1, RP11-651K21.1, TEAD2, HMGA1P8,
XXBAC-BPG116M5.17, TCN1, EYA2, ABCG4, OR56B4, PLA2G4A, STK38L, CFAP144, GADD45A, FMO5, CNNM3, AL034550.1, RTKN, B4GALNT4, ZC4H2, ALCAM, ITGA2, CITED2, SLC31A2, TAPBP, CRIM1, GMIP, LACC1, AMOT, LRRFIP1,
ZC3H13, DENND2D, SLC6A1, PRKAA2, SLC12A4, ATP5PBP5, SHROOM3, PTMS, PNPLA6, PLAT, MLLT6, CAPN2, NUCB2, UPK3A, NEXMIF, N4BP3, ZBTB45P2, DMTN, CXCL10, SCAMP5, SHTN1, GPR160, GPR88, SCRN1, PHC1P1

Transcription factor: ESRRG (estrogen related receptor gamma)
